Organism: Homo sapiens
Source: Enrichr library Jensen DISEASES
Set type: genes associated with a disease
Resource: http://diseases.jensenlab.org/

Genes (14):
- RDH13 (retinol dehydrogenase 13)
- PAF1 (PAF1 component of Paf1/RNA polymerase II complex)
- UBE2D1 (ubiquitin conjugating enzyme E2 D1)
- SCYL1 (SCY1 like pseudokinase 1)
- FGFR2 (fibroblast growth factor receptor 2)
- NALF2 (NALCN channel auxiliary factor 2)
- RHNO1 (RAD9-HUS1-RAD1 interacting nuclear orphan 1)
- SYT5 (synaptotagmin 5)
- ARHGAP11B (Rho GTPase activating protein 11B)
- CD34 (CD34 molecule)
- TG (thyroglobulin)
- NF1 (neurofibromin 1)
- TSHR (thyroid stimulating hormone receptor)
- CD68 (CD68 molecule)

Set: Exophthalmos
